# fructose 2,6-bisphosphate metabolic process

Organism: Canis lupus familiaris
Source: Gene Ontology annotations
Aspect: biological process
Evidence codes: IBA biological aspect of ancestor; IEA electronic annotation

The chemical reactions and pathways involving fructose 2,6-bisphosphate. The D enantiomer is an important regulator of the glycolytic and gluconeogenic pathways. It inhibits fructose 1,6-bisphosphatase and activates phosphofructokinase.

Genes annotated directly (4):
- PFKFB3 (6-phosphofructo-2-kinase/fructose-2,6-biphosphatase 3): involved in, IEA
- PFKFB1 (6-phosphofructo-2-kinase/fructose-2,6-biphosphatase 1): involved in, IEA; IBA
- PFKFB2 (6-phosphofructo-2-kinase/fructose-2,6-biphosphatase 2): involved in, IEA
- PFKFB4 (6-phosphofructo-2-kinase/fructose-2,6-biphosphatase 4): involved in, IEA; IBA

Identifier: GO:0006003
Synonyms: fructose 2,6-bisphosphate metabolism
Parent terms: is a organophosphate metabolic process; is a carbohydrate derivative metabolic process
